autoimmune disease
Rattus norvegicus, Alliance of Genome Resources disease annotations

An immune system disease that is an overactive immune response of the body against substances and tissues normally present in the body resulting from an abnormal functioning of the immune system that results in the production of antibodies or T cell directed against the host tissues.

Identifier: DOID:417
Synonyms: autoimmune diseases; autoimmune hypersensitivity disease; hypersensitivity reaction type II disease
Parent terms: is a immune system disease
Child terms with annotated genes: autoimmune disease of endocrine system (248); autoimmune disease of exocrine system (60); autoimmune disease of gastrointestinal tract (166); autoimmune disease of musculoskeletal system (579); autoimmune disease of urogenital tract (45); autoimmune disease of blood (37); autoimmune disease of cardiovascular system (118); immunodeficiency 85 (1); immunodeficiency 87 (1); immunodeficiency 89 (1); infantile onset multisystem autoimmune disease (5); X-linked immunodeficiency with magnesium defect, Epstein-Barr virus infection, and neoplasia (1); IgG4-related disease (1); VEXAS syndrome (1); autoimmune interstitial lung, joint, and kidney disease (2); PFAPA syndrome (1); CINCA syndrome (1); immune dysregulation-polyendocrinopathy-enteropathy-X-linked syndrome (2); membranous glomerulonephritis (26); Addison's disease (7); IgA glomerulonephritis (58); autoimmune disease of the nervous system (212); autoimmune lymphoproliferative syndrome (6); Anti-Neutrophil Cytoplasmic Antibody-Associated Vasculitis (15)
Further genes annotated only to more specific terms: 877
Evidence codes: IDA direct assay; IEA electronic annotation; IEP expression pattern; IMP mutant phenotype

Associated genes (58):
- Ahnak (AHNAK nucleoprotein): implicated, IDA PMID:11866458
- B2m (beta-2 microglobulin): marker via orthology, IEA based on B2M (Hsa)
- Bcl2 (BCL2, apoptosis regulator): implicated via orthology, IEA based on BCL2 (Hsa)
- C9orf72 (C9orf72, member of C9orf72-SMCR8 complex): implicated via orthology, IEA based on C9orf72 (Mmu)
- Casp8 (caspase 8): marker via orthology, IEA based on CASP8 (Hsa)
- Ccl2 (C-C motif chemokine ligand 2): marker, IEP PMID:15109911
- Ccl4 (C-C motif chemokine ligand 4): marker via orthology, IEA based on CCL4 (Hsa)
- Cd163 (CD163 molecule): marker via orthology, IEA based on CD163 (Hsa)
- Cd200 (Cd200 molecule): implicated via orthology, IEA based on Cd200 (Mmu)
- Cenpa (centromere protein A): implicated via orthology, IEA based on CENPA (Hsa)
- Csf3 (colony stimulating factor 3): marker via orthology, IEA based on CSF3 (Hsa)
- Ctla4 (cytotoxic T-lymphocyte-associated protein 4): implicated via orthology, IEA based on CTLA4 (Hsa)
- Cx3cl1 (C-X3-C motif chemokine ligand 1): marker via orthology, IEA based on CX3CL1 (Hsa) | marker, IEP PMID:16030495
- Cx3cr1 (C-X3-C motif chemokine receptor 1): marker, IEP PMID:16030495 | marker via orthology, IEA based on CX3CR1 (Hsa)
- Dll4 (delta like canonical Notch ligand 4): marker, IEP PMID:31209505
- F3 (coagulation factor III, tissue factor): marker via orthology, IEA based on F3 (Hsa)
- Fas (Fas cell surface death receptor): marker via orthology, IEA based on FAS (Hsa)
- Gpr132 (G protein-coupled receptor 132): implicated via orthology, IEA based on Gpr132 (Mmu)
- H2-m10.6l (histocompatibility 2, M region locus 10.6 like): implicated via orthology, IEA based on HLA-B (Hsa)
- Idh1 (isocitrate dehydrogenase (NADP(+)) 1): implicated via orthology, IEA based on IDH1 (Hsa)
- Il10 (interleukin 10): marker, IEP PMID:31209505
- Il17a (interleukin 17A): implicated, IDA PMID:23626769; IMP PMID:24117055 | marker, IEP PMID:21686325
- Il1rn (interleukin 1 receptor antagonist): implicated via orthology, IEA based on IL1RN (Hsa)
- Itch (itchy E3 ubiquitin protein ligase): implicated via orthology, IEA based on ITCH (Hsa)
- Itgam (integrin subunit alpha M): marker via orthology, IEA based on ITGAM (Hsa)
- Kir3dl1 (killer cell immunoglobulin like receptor, three Ig domains and long cytoplasmic tail 1): implicated via orthology, IEA based on KIR3DS1 (Hsa)
- Ltf (lactotransferrin): marker via orthology, IEA based on LTF (Hsa)
- Mmp1 (matrix metallopeptidase 1): marker, IEP PMID:19755419
- Mmp2 (matrix metallopeptidase 2): marker via orthology, IEA based on MMP2 (Hsa)
- Mmp9 (matrix metallopeptidase 9): marker via orthology, IEA based on MMP9 (Hsa)
- Mpo (myeloperoxidase): marker via orthology, IEA based on MPO (Hsa)
- Nod2 (nucleotide-binding oligomerization domain containing 2): implicated via orthology, IEA based on NOD2 (Hsa)
- Notch1 (notch receptor 1): marker, IEP PMID:31209505
- Parp1 (poly (ADP-ribose) polymerase 1): implicated via orthology, IEA based on PARP1 (Hsa)
- Plcg1 (phospholipase C, gamma 1): implicated via orthology, IEA based on PLCG1 (Hsa)
- Ptpn22 (protein tyrosine phosphatase, non-receptor type 22): implicated via orthology, IEA based on PTPN22 (Hsa)
- Rag1 (recombination activating 1): implicated via orthology, IEA based on RAG1 (Hsa)
- Rpe65 (retinoid isomerohydrolase RPE65): implicated via orthology, IEA based on RPE65 (Hsa)
- RT1-A1 (RT1 class Ia, locus A1): implicated via orthology, IEA based on HLA-B (Hsa)
- RT1-A2 (RT1 class Ia, locus A2): implicated via orthology, IEA based on HLA-B (Hsa)
- RT1-B (RT1 class II, locus B): implicated via orthology, IEA based on HLA-DQB1 (Hsa)
- RT1-Ba (RT1 class II, locus Ba): implicated via orthology, IEA based on HLA-DQA1 (Hsa)
- RT1-Bb (RT1 class II, locus Bb): implicated via orthology, IEA based on HLA-DQB1 (Hsa)
- RT1-CE1 (RT1 class I, locus1): implicated via orthology, IEA based on HLA-B (Hsa)
- RT1-CE11 (RT1 class I, locus CE11): implicated via orthology, IEA based on HLA-B (Hsa)
- RT1-CE14 (RT1 class I, locus CE14): implicated via orthology, IEA based on HLA-B (Hsa)
- RT1-CE16 (RT1 class I, locus CE16): implicated via orthology, IEA based on HLA-B (Hsa)
- RT1-CE2 (RT1 class I, locus CE2): implicated via orthology, IEA based on HLA-B (Hsa)
- RT1-Db1 (RT1 class II, locus Db1): implicated via orthology, IEA based on HLA-DRB1 (Hsa)
- RT1-Db2 (RT1 class II, locus Db2): implicated via orthology, IEA based on HLA-DRB1 (Hsa)
- RT1-M10-ps4 (RT1 class I, locus M10, pseudogene 4): implicated via orthology, IEA based on HLA-B (Hsa)
- RT1-M2 (RT1 class Ib, locus M2): implicated via orthology, IEA based on HLA-B (Hsa)
- RT1-S3 (RT1 class Ib, locus S3): implicated via orthology, IEA based on HLA-B (Hsa)
- Sell (selectin L): marker, IEP PMID:7690324
- Siae (sialic acid acetylesterase): implicated via orthology, IEA based on SIAE (Hsa)
- Tnf (tumor necrosis factor): marker via orthology, IEA based on TNF (Hsa)
- Tnfrsf1a (TNF receptor superfamily member 1A): marker via orthology, IEA based on TNFRSF1A (Hsa)
- Tnfrsf1b (TNF receptor superfamily member 1B): marker via orthology, IEA based on TNFRSF1B (Hsa)
